Organism: Homo sapiens
Source: Enrichr library ENCODE Histone Modifications 2015 (part 2 of 2)
Set type: genes marked by a histone modification in a cell type, from ChIP-seq
Resource: http://genome.ucsc.edu/ENCODE/downloads.html

Genes, continued:
VASH1, LDHC, ATOH1, ADGRG7, TEKT3, FGF9, PRKCG, IQGAP3, HEMK2, TCAIM, MIR591, LOC100506599, RNF222, TTC3, MND1, DNAAF19, MUCL3, CGREF1, MIR4727, MIR4257, PLA2G1B, CALR, MIR3649, PDLIM3, MED27,
SRSF8, TXNDC15, PLOD3, PCBD1, CCR7, HMCN1, IGBP1, UTP14C, C7orf25, TDRD3, SEC13, MIR3912, GASK1B, NEUROD1, RARB, ZNRF2, ALDH4A1, GSPT1, MACF1, CELF6, GRIK4, RAD18, STX8, PREPL, B3GNT9,
PRMT9, PMPCB, ACCS, CEP95, NDRG2, TIPE2, LPAR3, AARS2, IER3, STEAP3, USP14, OASL, LURAP1, PTGR1, ATP5F1E, LINC00426, VANGL1, CFAP263, CEMP1, KCNS1, ZC3H12D, MIR449C, IGFLR1, SLC12A2-DT, SNRNP27,
SLC30A2, ERGIC3, STARD3NL, PLEKHM3, KDF1, SLC26A5, SPRY1, ZDHHC11, NKRF, MIR205HG, MATN4, LOC400685, PDK1, ADAT1, TMED9, DRC8, PIP5KL1, TMEM74, ERMN, CSPP1, SLC43A3, CHADL, SIRT1, SLC22A11, PLXNB1,
C2orf15, GSTM4, COA1, PAX2, ERGIC1, ARMH4, PCDHAC1, KXD1, GAL3ST4, TP53I3, COPS6, HMGN4, ATP5MJ, KATNBL1, CPA1, TNK1, EDDM3B, AAAS, CITED2, MSL3B, SBDSP1, CAMTA2, MIR378F, MGC12916, NMUR1,
SPDL1, LCAT, LAT2, RASAL1, C5AR2, CAPRIN1, C2CD4A, TM6SF2, DBF4, MS4A3, RNF40, NRSN2, RAPGEFL1, GPT2, CYP2U1, NR0B2, CC2D1B, ACSM1, GAS2L2, DNAJC10, SLC25A4, LHFPL4, PTGIR, ST20-AS1, EXOSC8,
MTARC1, SPRY2, SYN2, FOXS1, CATSPERQ, PFKFB4, BRME1, SLC9C1, ANTXR1, CCDC183, FOLR2, GPR75-ASB3, LINC00173, YTHDF3, TMLHE, MIR153-1, ZNF695, MIR4469, ZNF678, LOC401109, SPRR2D, SDSL, CD82, CFAP45, BLOC1S1,
TNFRSF9, PPM1N, POR, PIK3CD, TUSC3, SLC35A3, ZNF211, LUC7L, HTR6, DEPDC1, SUPT3H, SLMO2-ATP5E, C10orf53, RAET1G, GABRA3, MAP2K7, LOC440117, OLFML2B, MIR3913-2, SNORD35A, SCARNA20, THEMIS2, SARM1, DDX42, LOC400643,
FCER1G, MIR451B, RASA4CP, ARL14EP, CCL2, MIR193B, NAP1L1, GLI3, ADIPOQ, OR5AU1, MIR3621, TPST1, SLC7A2, GFAP, CFAP221, PSCA, PLD6, SNORA64, SIGLECL1, MATN1, ASPN, ATP2C1, DDIT4L, IFI27, BHLHA15,
GNB3, LGALS1, MRPS25, IL5RA, LOC100507003, LRRN3, SLC9A2, FANCC, GRAMD1C, CLBA1, GLCCI1, DISP1, EDEM2, GPC3, SETD9, MGST1, GJD3, UBR3, CALML4, LOC100630923, LY75, IGSF9, MELTF, RHBG, UBE3D,
B3GNT5, MIGA2, EFCAB10, QNG1, AFAP1, ARX, ABI2, NAT8B, PDE3B, GH2, TSHZ2, LRRC73, MYRIP, GRIK5, ADGRG6, IFI35, PES1, CCDC47, TRAPPC9, NEK10, SLFNL1, PLBD2, GLMP, TRIP13, C2CD4B,
FHAD1, ALG6, LOC100288974, ADRB2, SMIM11, LNPK, RIOK1, ERICH6B, CCDC80, LSM10, ICA1L, B4GALT6, RPL11, KCNH1, TPTEP1, EVI2B, ARHGAP27, LOC729013, FAM90A1, PCSK9, OPA1, SYCE2, MGC14436, DCHS2, ALDH9A1,
CAMK2N1, KIAA0825, TRIM3, ZNF792, ASIC3, SUSD1, SEPT5-GP1BB, UBA5, HOXD9, CETN1, DTX3L, XPOT, DHX40, MCRIP1, RASSF10, HSPBAP1, H2BC8, OR2L13, OTX1, LOC100507423, PGPEP1, NEIL3, TUBA3E, STXBP5L, ARHGAP22,
LIN37, LOC388906, CYP39A1, GATD3, MMP9, CIMIP5, LY6E-DT, PSEN1, AKAP4, SRGAP1, HBZ, CFAP74, CORO7-PAM16, S100A16, SCRT2, EPSTI1, PTPRH, ARMC3, THOC2, FGF23, CUTA, LRRC23, TAMM41, EVI5, FAM178B,
TMEM101, TMC2, EPO, SOHLH2, PRSS50, LIME1, LOC100506233, C20orf144, ZNF582, THPO, C1orf216, DDHD2, APMAP, UQCRC1, IL17RA, NR2F1, ZCCHC12, GJD4, COX4I1, MIR4276, UBA1, LOC100288428, OLA1, ZNF35, MFAP1,
MRPL23-AS1, COBLL1, FUNDC2P2, ADAM5, RSPH9, KLF2, MAGI1, C1orf54, FAM228A, RCN2, SPACA5, RPS10, MR1, ANKRD37, UXT, NEURL2, LOC100859930, PDCD2L, CSE1L, SFMBT2, RAD9B, PCNT, CLCN7, RBM38, PLVAP,
CD276, DUT, C1orf115, GALK1, SPIN4, ERBB3, DNAH8, SLC9B2, TRIM55, TMEM272, C5, SGIP1, SERPINF1, MEPCE, ABCG4, TSPAN12, ULBP2, NBAS, HOXB3, MIR4271, TBC1D15, CTSW, UBTF, CYB5R2, TMEM255B,
CLXN, LAMB2, RPGR, IPCEF1, ITPK1-AS1, OR51B6, ALKBH8, ANKRD63, ORC5, GHR, CDC20B, EPHA1, OR8G2P, SPPL2A, TBCEL, ZNF641, SLC35D4, TRAPPC13, SOAT2, SLC46A3, NFASC, AMN, B3GALT5-AS1, ARPIN, PBX4,
EPCIP, SMIM24, GPRASP3, PPA2, SPTSSB, TINAGL1, CA13, NUTM1, IL9, WDR13, ROCK1P1, SH2B2, TUBB4A, DOCK8, GALT, NCR1, MCM2, RIDA, CYTL1, NEFM, FUNDC1, OR2D3, TOB2P1, RNASE6, TRMT13,
TMC5, ARPC4, HRCT1, ACOT11, LOC339926, ZNF593, NUDT16L2P, FNTB, SMAD6, PLIN4, BEND7, TRAF5, ZNF365, FMO5, PPCS, SCUBE1, LPGAT1, NKIRAS1, PCDHGA6, RAB3C, TAF9B, LRRC39, FARP1, RBPJ, MORN5,
CDIN1, ACAP1, ZNF438, PDHX, LOC100506068, YAP1, ETV3, RGS10, ZKSCAN7, CCR4, MYO5C, CAPRIN2, GP9, LINC00475, SYNGAP1, MYORG, MORC1, PSMA8, COL27A1, GPR19, AGBL4, PNPLA7, AOPEP, LINC00574, MRPS35,
WDR83, CA9, BCL2L15, CDA, ZNF850, SH2D1A, NRIP2, ZNF788P, INHBC, EVA1B, SIGMAR1, KCNQ1, TLCD4-RWDD3, SP9, CCDC178, KLHL25, CIBAR1, ZNF101, HAUS1, KCNE3, TGM1, COX4I2, TMEM216, LOC100507489, LOC100240735,
LOC100130691, SRM, CWF19L2, GLP1R, ADAMTS14, TRPV3, TERB2, ROR1, DCPS, DNM1L, SRGAP3, UBE2F-SCLY, TLCD5, FRZB, TSPAN3, ITGAV, SNORA17A, FAM13B, SYNPO2, ST14, ST3GAL6, SIDT2, TMEM61, LOC100289561, BRMS1,
RPS27L, TESK2, PNPT1, PRORP, PF4, SNORA71C, TLCD2, RDM1, PDGFB, MBLAC1, SNORD93, LYPLA1, FCMR, IMMP2L, ANK1, JAZF1, SPATA25, MIR4672, TRIM17, ADAM23, FOXN3, SLC22A13, COMMD2, ELP2, HYCC1,
CFAP20DC, SLAMF9, FOXJ2, WWC1, ZNF711, CXCL5, GMFG, ARHGDIB, CLEC3B, AGBL2, NAGA, ISOC1, UBE2J1, SBK2, ZNF177, GDPD3, SENP8, SNX16, TUBB8, ZNF697, ADCY10, XYLB, LOC100190940, CATIP, TAF1A,
BAK1, PROKR1, EXD2, TEX14, LOC284385, SH3GL3, STK31, TCTN2, LOC340037, TMEM72-AS1, KCNQ5, CTSE, LINC00482, RFC1, GFOD1, CIDECP1, PRRX2, FAM219B, SNORD45B, PLTP, MIR4518, WDR54, APOC4-APOC2, TPK1, TRIM2,
TNFRSF19, SLC7A7, MIR550B2, MIR1306, C9orf50, GPR75, HPCAL4, MIR145, MPP2, CD83, ZPBP, DDX19B, TUBG2, ZNF397, CHDH, ABAT, CA2, ZNF425, REPS1, PLCE1, DPYD, EFCC1, OXGR1, EML5, AGPS,
TRERF1, IFIT3, COASY, REC114, MFAP3L, CLDN12, GUF1, ACTN3, PPIE, LOC148709, GPBAR1, KRT9, SETD7, CUL4A, GPHA2, HDDC3, TM4SF19, SSMEM1, ATP7B, MIR3191, ARHGAP25, HSF2, DRC10, MSANTD1, PDE11A,
CSF3, C11orf52, MIR550A2, MIR3687, LRRC36, CYSRT1, CIAO2B, LOC91948, ZNF285, DGKK, BBS5, GADD45B, KBTBD13, C11orf40, MTERF2, EGLN1, LOC100507341, MRPL50, ADRA1B, JAKMIP1, TOR1AIP1, HEYL, NFAM1, GPC6, ZNF552,
DIS3L, TMIGD2, CPA6, PFN2, FGF14-IT1, SLC39A2, KRTAP5-8, PODXL, SLC12A2, RPS6KC1, PKP2, DGAT2L6, SAXO4, TMEM145, WNT1, ASAP1-IT1, MIR4646, RPS3A, LAX1, XIAP, WDR97, LOC100130987, ANKRD55, TRMT44, ZNF784,
MIR4740, JSRP1, PCSK7, RUFY3, TMEM130, WIF1, MYRF, PSIP1, PGM5, COL4A3, EXOC6B, TRPV2, DDR2, LOC646576, LOC100507424, UFD1, SLC35G1, ITGA10, DNPH1, UBASH3A, NDUFB8, ANKRD24, GNE, SNRPD1, CCNE2,
RDH13, WNT10B, INSIG2, SMIM19, RASSF6, SOSTDC1, NPPA-AS1, OR8B3, GBX1, SLC25A14, PMM2, KTI12, LARP1, ANKRD26P3, IQCK, RASGEF1B, PIR, PLXNC1, HRK, UNC119, LTK, ADAMTS6, ZNF136, CASP7, PTPN7,
PLEKHB1, NOM1, PXK, PDPN, RFESD, ZBED5, FBXO4, KIF1B, LRGUK, IRAK3, ABTB2, PWP2, LIN7B, SLC35A2, MAP3K15, GIPR, THRA, HDDC2, MIR4281, TOM1, NCOA7, ARHGAP45, MGA, FPR1, FBXO40,
HGFAC, DNAJC4, COX14, OTOP2, RUFY2, CNTNAP2, CDC14B, S1PR5, TAF6, DNAJC11, ZNF670, ART4, SNORA62, ARNT2, NEUROG3, ARHGAP24, NFKBIZ, NCR3LG1, SHCBP1, TRA2B, CCDC28B, ZNF320, PRMT2IP, XPNPEP2, ARHGAP40,
GRAMD4, LOC389493, SFXN4, FKTN, COL6A4P1, PLA2G4C, ODAPH, ENO3, FKBP9, CD274, TECPR1, TIMM13, PLEKHG1, CRIPTO, ANKRD33, MAPK3, TSHZ3, EXOSC10, CWH43, RIC3, TTC39A, SBF1P1, ZBED3, CACTIN-AS1, TSSC4,
CENPW, RAP1GAP2, ZP1, MIR143, SASH3, ZDHHC21, MERTK, SEC61G, TXNRD1, MAPKBP1, MMADHC, FLT3, RSPH14, TSLIG1, KLHL13, SIGLEC17P, RAD51C, CREB3L3, TTC12, PLEKHN1, CIMIP2C, SH3BP5, MOCS1, COL25A1, ASTE1,
HPGDS, PNLDC1, BEX2, VSTM2A, LILRA2, MCF2L-AS1, ARMC2, CCDC24, EBF1, TUBB2A, MFGE8, IGSF11, SLC26A9, LOC285547, LOC100129931, ARHGEF19, CCNDBP1, DIABLO, ZMYND11, CAGE1, ACKR1, TCHP, FAXDC2, SPATA20, AGBL5,
RAB20, SFXN1, XAF1, LMOD1, ANXA9, SFT2D2, CYP2J2, LY75-CD302, GAS1, DUS4L, BCL2L2, PRKAG1, LCTL, C1orf122, POP5, CILP2, KIAA0513, TPM4, SNORD80, VPS8, WHAMM, NUPR1, DYDC2, TEX38, LOC731779,
MED31, ALG13, LOC100129427, PDK2, LOC100505876, LINC00111, ZNF630, RTKN2, RND1, MRPL57, CPVL, PHLDB1, BRF1, IFT38, DHRS4, CHRNG, CSDC2, LOC440335, ZSCAN16, GLTPD2, SLC25A43, PIGO, CDC42EP4, CT62, RNF216,
LOC100289509, TRAF3IP2, NAA50, TSC1, SLC8B1, COL6A1, SIX5, ZNF644, DDX12P, ADGRF4, PPM1A, SLC10A1, LRRC56, POLE2, SOX21, IL34, ATG16L2, SLC6A17, HEPACAM2, CCDC138, FLJ36000, SNORD36A, LAMA5, EGOT, KIAA0040,
DNAI1, PARP10, LOC149773, EGFLAM, REDIC1, GDF3, MRRF, MRM1, RHOB, ARPC4-TTLL3, HRH2, SCG3, NR4A1, PRR35, ZNF214, MB21D2, PCNA-AS1, ISCA2, RASGRP4, CCS, DCLRE1B, OAZ3, LOC91149, AUH, DEFB124,
URM1, FLJ44511, MIR23AHG, HSPA6, PLEK2, LOC400548, ETNK1, ZSCAN29, TPD52L3, SLC51B, CRIP3, ACTR3B, FAM222B, INGX, MIR7-1, SDCBP2, SLC37A1, GOLGA7, PRSS38, SIX6, SPATA21, GNAI2, MIR4666A, C1QTNF2, CCR1,
PON3, CARMN, BCL2, PEX39, TPI1P2, MIR451A, MKS1, CFAP300, MMP28, AKAP7, EN2, ADARB2-AS1, TMEM232, CBY3, MRPL52, YARS1, LOC340073, CENATAC, STAM2, LOC730102, C3orf70, RAB34, CYP26C1, CXCL8, LINC00466,
FKBP1B, SEC14L3, SPINT2, SLC2A10, LHX4, LOC729966, ADGRG5, LTBP3, ZBTB32, OOEP, LOC152225, WDR36, TM2D1, SAC3D1, VPS29, KLHDC7A, PLEKHH2, LINC01433, MIR26A1, TRPV4, DNAJC22, FNDC11, ZKSCAN5, ZNF395, RAB15,
CFAP210, PHOSPHO2-KLHL23, MIR3143, BLOC1S2, LINC00265, ZNF786, TMEM38A, MIR155, CGNL1, CARD6, CHRDL1, PLAAT5, APOC4, ZNF280C, CCN6, NLGN3, WDR38, CSNK1G1, NBPF10, RIBC1, TAPBPL, ZNF121, DGCR6L, IQSEC3, PMS1,
COA5, SLC6A19, ZNF839, SH3BGRL2, MYL7, MYLK, PIK3IP1, LOC100505738, PCGF6, MIR4728, IL2RB, H2BC1, C1RL-AS1, PDCL2, SNORA10, WT1-AS, SLC35F6, GPR176, VSIG10L, SNORA70, RGS16, SP100, MIR152, TNS3, PTK6,
C21orf58, FCRLA, LOC100505768, NRG4, HAUS5, AXDND1, SLC30A3, CELA2B, SLC1A3, NCAPH, SNAP91, ADNP2, CMTM3, ILDR2, SNX15, SCGB1A1, FBXW8, PTPDC1, C5AR1, ATF5, PSMD7, CIART, CFAP144, RNF180, CILK1,
OLFML3, ATP5IF1, PRM1, PAQR8, OTUD4, PGBD1, MKRN2, PLAUR, LYZL6, SSR1, BICRA, AKAIN1, SLAMF6, SLC19A2, DAND5, SOD3, PAGE4, ZNF391, LHX6, HOXD13, GIMAP8, POLR3D, IL4R, TMEM184C, MORC3,
SPO11, TNFRSF11A, PFDN4, CRY2, MIR129-2, AMBP, CD44, MFF, IFNL1, UBA7, DNAI7, EEF1AKMT1, CCAR1, MIRLET7E, AMHR2, GADD45G, PMS2P3, MSN, TNNT1, GUSBP11, ALOX12B, AMBRA1, RAB3D, IFNAR1, SLC27A2,
TIMM50, RPS23, GOLIM4, TLR9, ZNF747, TBKBP1, MCM4, GLIPR1L1, TRIM23, CCDC87, P2RY6, ADAM22, BSCL2, ADRB1, BMP8A, FRS2, NXPE3, TCN1, WWTR1-AS1, GTF2A2, CBLN2, PDZD9, BSG, IRF5, IFIH1,
EXO5, TAS1R1, MRPS21, KLHL27, HCAR1, BBS1, TSHR, MIR4772, ITGAM, PPP1R14C, THBS3, ATMIN, ATL3, SIGLEC12, ABHD14A, SCARNA1, LNPEP, FLT3LG, CCR9, TESC, FAM124A, LOC643037, CDKL2, TMEM54, SLC9C2,
LOC643723, GCKR, LINC02872, SLC4A1, MIR4733, C19orf53, RNF7, LOC646268, HSD17B7, TFEB, B3GNT4, C1QB, ARMH1, RAP1GAP, NOL9, ACOX3, OIP5-AS1, COL14A1, COMMD1, LOC100507043, SCML2, MLC1, MCTP1, MAP3K14, SETDB1,
ENTPD8, SPAG16, DRC2, TMPRSS11F, ANKRD46, TMEM117, PC, GCOM1, MIR4658, PELI3, ZNF394, VAMP3, AHI1, GPX5, ZNF890P, ZNF804B, EFNB3, LOC100128288, IRF9, COQ10A, KCTD3, AUNIP, MIR505, KLHL15, LCN8,
LOC653160, ANKRD35, LOC286238, NXPH1, ZMYND12, CHTF18, PHLDB3, SNORA17B, NDFIP2, DNAJC9-AS1, REX1BD, UPK1B, MIR3160-1, CFAP73, ICAM2, HAUS7, LOC100505622, NRIP3, ASIC4, SNX32, MIR4751, TLR6, APCDD1L, BDH2, UBE2F,
LDAH, CXCL14, EMC8, PAGE1, EPHX1, NIPSNAP3B, ZNF521, UBXN2B, LRPAP1, SFT2D1, RBM33, USP18, B4GALNT1, STMP1, CNKSR1, CCDC170, SNORA41, GPR83, ADCK1, ERVFRD-1, PTGDR2, KLK8, TOMM40L, PPIL6, C5orf24,
SERPINB9P1, TXNDC9, CENPT, PIWIL4, CMC2, RETREG1, LOC100505648, MIR184, ZNF625, HAPLN4, GINS2, CDKL1, LOC100289495, MICAL3, ENC1, SMIM8, SLC9B1, IKZF3, GLIPR1L2, RBPMS, CHST14, UTP14A, KRT13, RAB3B, ARHGEF26,
WNT7A, GABPB1-IT1, MROH7, BTBD18, NAPEPLD, SDR42E1, ATP8B5P, CCDC38, ZNF513, ST20-MTHFS, CCDC83, JCAD, ZNF132, SPINK4, SLC26A2, CCDC70, MIAT, TMPRSS3, TTC23L, FZD8, LINC-PINT, GTF3C6, LRRC25, ZNF398, MORN4,
ARHGDIA, KCNK7, KCTD21, ANO5, NNMT, RPS3, CAPN7, MIR4252, PDCD2, UST, GNAT2, PERP, MIR3650, OR52A1, PRRT3, CSRNP2, LIPH, TLR1, TAC3, RBAK, HES7, LINC02908, ASRGL1, MIR3190, C12orf42,
MIR4524A, SMPDL3A, WASL, ITGA11, TMEM132E-DT, EPB41L4A-AS1, P2RY8, EIF4E, TTLL7, WFDC21P, PAQR9, TMEM243, ZNF436-AS1, FERMT3, VDAC3, CNN2, CD40, LMOD2, F10, MIR4508, FXYD4, LOC100507584, IL4I1, NRGN, F2RL1,
CSTA, SLC6A7, LOC285375, PNPLA2, ARHGEF26-AS1, WBP1L, ATP5MF, MDS2, ULBP3, KLHL32, LOC100616530, LOC401074, ZNF396, APOA1, PHF8, SULT1C4, LINC01530, PROCR, HNRNPUL1, UPK3A, GPR37L1, MIR194-2, TEKTIP1, MIDEAS, ABCC13,
TRPM1, PPM1M, PCCB, ALDH3A2, MT1F, KIF12, MMRN2, COL4A4, MIR183, EXD1, MIR135B, TSNAXIP1, CPT1A, LYRM2, PPP1R15B, PLPP6, SPIB, FBXO45, TLE5, FICD, PER3, GLTP, KMO, ZSCAN10, ESD,
OR8G5, CALCRL, LOC100506385, SELENOW, OR4N5, PLAU, MIR629, FAM162A, MIR138-1, USP33, SURF6, RASSF4, TIGAR, SLC25A45, SRL, MIR539, CLRN2, MIS18BP1, HIRIP3, PPP1R3E, AP1S1, SLC25A35, LOC100507346, PRSS12, LEFTY1,
ST8SIA1, DEUP1, DCP1B, MIR596, DUOXA2, KIAA0319, GDF9, LYSMD4, ERICH4, PLEKHA8, KIF3B, RBM12B-AS1, KCNJ6, MYOZ1, LOC728175, SPRY4, CYSTM1, CDHR4, SNORA3A, SIGLEC5, STPG1, ARF5, CCDC184, LRRC20, ART1,
GPR151, DOK7, BTBD9, KIF19, VSTM4, TBC1D1, MIR4651, ARSL, TGIF1, RORC, STAG3, NEURL3, SNORD33, NAE1, LINC00685, ISL1, NEU4, UTS2R, TTLL13, TRIM69, RBM44, UNC50, DHCR7, RAD51, LOC100507096,
LOC646762, LMNB2, FANCD2OS, COL5A1, FKBP10, SLC1A1, SNORD22, DDX50, LOC100144597, SNAP47, FAM221B, JAGN1, TPTE2P1, CNIH2, MYLK3, DKFZp451B082, GTF2I, MIS18A, INTS2, RIPK3, DNAJC6, PCDHA1, FCGRT, TMEM82, CMTM6,
ZNF628, BEX4, HADH, TMEM63C, SOX14, LOC100128682, TKT, LOC285626, TRIM21, NAALAD2, RAB18, TRPV6, CHMP4C, C4orf36, LONP2, NACAD, WNT10A, CDCP1, SREK1, LCN10, NMD3, FLNC, GPRIN2, SCN9A, LINC00301,
LOC113230, CST6, CLDND1, DALRD3, LOC100271836, LOC100287314, ISG20, RASL10B, LOC100507300, C18orf63, CORO7, SPMIP4, TTBK1, TEX10, SNORD96A, GALP, PDF, EHHADH, METTL22, PHYHD1, ZNF22, HSD17B12, PRKAA2, USP44, MIR187,
SUGT1P3, KRT17, PTGR2, RCCD1, RHEBL1, TRIP4, TTLL6, SGPL1, C22orf39, USP50, IL33R, KRABD2, UPP1, DGKG, IPO8, CYBRD1, PRSS36, POLE3, ZC2HC1C, IL10RA, TSPYL6, RINL, ATP5MF-PTCD1, DOHH, IGF1,
RCAN1, LINC01621, CYP4F12, ZNF319, RPRD1B, AHI1-DT, LPAR5, CAMK1D, R3HCC1L, TACSTD2, THAP3, LAD1, TUBA3C, CNFN, GATA1, CDK2AP1, RBAK-RBAKDN, GGA2, MROH7-TTC4, ZNF501, CTPS1, BIRC7, FBXL15, DNAJC5G, PKD1L2,
PIGC, LINC00523, LOC100288842, LAT, AKR1A1, GPR180, FANCD2, ABHD14A-ACY1, SDCBP, RIF1, AVP, TMEM47, CCDC126, ZFYVE27, WBP2NL, CD2BP2, ESPL1, MROH8, CARMIL1, HMX2, RFC4, ZDHHC13, COCH, SCAMP5, SELENON,
LARS1, LHFPL1, RHBDD1, TOM1L1, GALR2, PPP1R3C, EXT2, NIBAN1, SLC4A11, RASL11B, ITPR3, FLJ40194, SLC39A6, NEURL1B, UBXN11, DOCK2, SLC1A6, CIMIP6, AK4, ACADS, TBC1D12, MLKL, CCND1, LOC201651, TCL1A,
NKG7, CATSPERZ, HMGN3, CIDEC, FER1L6-AS1, SECISBP2L, GLO1, LOC157381, IDS, LMBRD1, ZNF507, GLIPR1, FUZ, VCF2, SSUH2, MAPKAP1, SNORA68, FEV, CDH16, TMEM132E, IL20, CFD, APOBEC3B, SVIL, CPNE8,
LOC100131094, POLR2F, MPZL1, SBF2, MDK, RPS6KA2, DNMT1, PDP2, SNX31, SNORA69, TMEM108, PRP4K, CES3, BAZ2A, RPUSD1, LHFPL5, AQP8, EXOSC5, SLC2A6, BTBD3, FLRT1, PLEKHH1, GNAZ, BTNL9, PLPPR4,
ZBTB43, GTF2A1L, SRPRB, CCDC8, IFFO1, PKLR, QPRT, CLDN23, CLPSL2

Gene list: H3K4me1 K562 hg19
